response to UV
Gallus gallus, Gene Ontology annotations

Any process that results in a change in state or activity of a cell or an organism (in terms of movement, secretion, enzyme production, gene expression, etc.) as a result of an ultraviolet radiation (UV light) stimulus. Ultraviolet radiation is electromagnetic radiation with a wavelength in the range of 10 to 380 nanometers.

Identifier: GO:0009411
Synonyms: response to ultraviolet light stimulus; response to ultraviolet radiation stimulus; response to UV light stimulus; response to UV radiation stimulus
Parent terms: is a response to light stimulus
Child terms with annotated genes: detection of UV (1); UV protection (4); response to UV-B (9); response to UV-C (5); cellular response to UV (48); response to UV-A (9)
Aspect: biological process
Evidence codes: IBA biological aspect of ancestor; IEA electronic annotation; ISS sequence or structural similarity

Genes annotated directly (4):
- DDB2 (damage specific DNA binding protein 2): involved in, IBA
- DTL (denticleless E3 ubiquitin protein ligase homolog): involved in, IEA; ISS
- PRIMPOL (primase and DNA directed polymerase): involved in, IBA; IEA
- UVSSA (UV stimulated scaffold protein A): involved in, IEA; IBA; ISS

Genes annotated directly: involved in, IEA (8):
SPRTN USP1 ERCC3 ERCC4 TRIM32 ERCC5 ZRANB3 UBE2B

Further genes annotated to more specific terms (57):
MAPK14, NEDD4, BAK1, CRIP1, XPC, COPS9, PPID, CERS1, MAPK13, MMP9, SDE2, MMP2, AQP1, METTL3, IL12A, NOC2L, DDB1, MAP3K4, MMP1, ATR, MYC, HYAL3, HYAL1, AANAT, EGFR,
GPX1, INO80, TRIAP1, HYAL2, CCND1, PPP1R36, SMPD1, PTPRK, XPA, IL12B, CUL4A, STK11, EIF2S1, OPN5, A0A8V0ZGA5, POLH, WRN, N4BP1, YY2, MAPK11, SIRT1, MC1R, POLK, CAT, LOC424919,
DCUN1D3, POLD3, ACTR5, RHBDD1, DHX36, CUL4B, PARP1
